Organism: Homo sapiens
Source: DSigDB
Evidence: approved drug, PubChem bioassay activity

Targets (9):
- ABHD5 (abhydrolase domain containing 5, lysophosphatidic acid acyltransferase): IC50 5.573 uM
- DRD1 (dopamine receptor D1)
- HRH1 (histamine receptor H1): IC50 0.001 uM
- TLR3 (toll like receptor 3)
- PLIN5 (perilipin 5): IC50 5.573 uM
- DRD3 (dopamine receptor D3)
- CHRM5 (cholinergic receptor muscarinic 5)
- CHRM4 (cholinergic receptor muscarinic 4)
- CHRM1 (cholinergic receptor muscarinic 1)

Compound: KETOTIFEN FUMARATE
